mesenchymal cell differentiation involved in kidney development
Macaca mulatta, Gene Ontology annotations

The process in which relatively unspecialized cells acquire specialized structural and/or functional features that characterize the mesenchymal cells of the kidney as it progresses from its formation to the mature state.

Identifier: GO:0072161
Parent terms: is a mesenchymal cell differentiation; is a cell differentiation involved in kidney development; part of kidney mesenchyme development
Child terms with annotated genes: metanephric mesenchymal cell differentiation (3)
Aspect: biological process
Evidence codes: IEA electronic annotation

Genes annotated directly (1):
- SIX2 (SIX homeobox 2): involved in, IEA

Further genes annotated to more specific terms (3):
TCF21, STAT1, OSR1
